Organism: Rattus norvegicus
Source: Gene Ontology annotations
Aspect: biological process
Evidence codes: IBA biological aspect of ancestor; IEA electronic annotation; ISO sequence orthology; ISS sequence or structural similarity

Genes annotated directly (4):
- Ccr6 (C-C motif chemokine receptor 6): involved in, IEA; ISO
- Defb1 (defensin beta 1): involved in, ISS; ISO
- Iqcf1 (IQ motif containing F1): involved in, IBA; IEA; ISO
- Rnase9 (ribonuclease A family member 9): acts upstream of or within, ISO

GO term: positive regulation of flagellated sperm motility involved in capacitation
The process in which the controlled movement of a flagellated sperm cell is initiated as part of the process required for flagellated sperm to reach fertilization competence.
Identifier: GO:0060474
Parent terms: is a reproductive process; is a positive regulation of flagellated sperm motility; part of sperm capacitation
